aldosterone
Homo sapiens, Harmonizome dataset GAD Gene-Disease Associations

A pregnane-based steroidal hormone produced by the outer-section (zona glomerulosa) of the adrenal cortex in the adrenal gland, and acts on the distal tubules and collecting ducts of the kidney to cause the conservation of sodium, secretion of potassium, increased water retention, and increased blood pressure. The overall effect of aldosterone is to increase reabsorption of ions and water in the kidney. (Chemical Entities of Biological Interest Ontology, CHEBI_27584)

Set type: disease
Association: gene-disease associations curated from genetic association studies
Measurement: genetic association by data aggregation from genome-wide association and other genetic association studies

Genes (2):
NR3C2, CYP11B2
